GO term: negative regulation of receptor-mediated endocytosis
Species: Drosophila melanogaster
Database: Gene Ontology annotations
Description: Any process that stops, prevents, or reduces the frequency, rate or extent of receptor mediated endocytosis, the uptake of external materials by cells, utilizing receptors to ensure specificity of transport.
Identifier: GO:0048261
Synonyms: down regulation of receptor mediated endocytosis; down-regulation of receptor mediated endocytosis; downregulation of receptor mediated endocytosis; negative regulation of receptor mediated endocytosis
Parent terms: is a negative regulation of endocytosis; is a regulation of receptor-mediated endocytosis
Regulates: negatively regulates receptor-mediated endocytosis
Child terms with annotated genes: negative regulation of receptor internalization (2); negative regulation of clathrin-dependent endocytosis (1)
Aspect: biological process
Evidence codes: IMP mutant phenotype

Genes annotated directly (1):
- mim (missing-in-metastasis): involved in, IMP PMID:20385776

Further genes annotated to more specific terms (3):
CG15118, dally, PIP4K
